Organism: Canis lupus familiaris
Source: Gene Ontology annotations
Aspect: molecular function
Evidence codes: IEA electronic annotation

Genes annotated directly: enables, IEA (11):
IL36G TLR5 IL1B TLR9 IL1RN MYD88 IL36RN TRIP6 IL38 IL36B IL1A

GO term: interleukin-1 receptor binding
Binding to an interleukin-1 receptor.
Identifier: GO:0005149
Parent terms: is a cytokine receptor binding; is a growth factor receptor binding
Child terms with annotated genes: interleukin-1, type I receptor binding (1); interleukin-1, type II receptor binding (1)
